# IgE receptor activity (GO:0019767)

Organism: Homo sapiens
Source: miEAA, GO Annotations indirect mature

microRNAs (1):
- hsa-miR-1225-3p
